# 461 min post first-cleavage Ce

Organism: Caenorhabditis elegans
Source: WormBase development annotations

The time period encompassing the 461st minute post first cleavage at 20 Centigrade with respect to Sulston's lineage tree.

Genes expressed at this stage: WBPaper00040986 (56):
- myrf-2 (Myelin regulatory factor homolog 2, N-terminal)
- fkh-4 (Forkhead box protein fkh-4)
- lin-39 (Homeobox protein lin-39)
- ceh-43 (Homeobox domain-containing protein;Homeobox protein ceh-43)
- unc-130 (Forkhead box protein unc-130)
- ceh-21 (Homeobox protein ceh-21)
- mnm-2 (Zinc finger protein mnm-2)
- ges-1 (Gut esterase 1)
- egl-5 (Homeobox protein egl-5)
- madf-10 (MADF domain-containing protein)
- swsn-7 (ARID domain-containing protein;SWI/SNF chromatin remodeling complex subunit swsn-7)
- ttx-3 (LIM/homeobox protein ttx-3)
- nhr-69 (Nuclear hormone receptor family member nhr-69)
- egl-27 (Egg-laying defective protein 27;GATA-type domain-containing protein)
- ceh-41 (Homeobox domain-containing protein)
- sup-37 (C2H2-type domain-containing protein)
- pha-4 (Defective pharyngeal development protein 4)
- saeg-2 (Suppressor of activated egl-4 protein 2)
- moe-3 (CCCH-type zinc finger protein moe-3)
- zip-8 (bZIP transcription factor 8)
- cnd-1 (Neurogenic differentiation factor 1)
- nhr-25 (Nuclear hormone receptor family member nhr-25)
- sdz-28 (BTB domain-containing protein)
- pgp-3 (Multidrug resistance protein pgp-3)
- nhr-23 (Nuclear hormone receptor family member nhr-23)
- ceh-16 (Homeobox protein engrailed-like ceh-16)
- dhhc-10 (Palmitoyltransferase)
- dsl-1 (Delta-like protein dsl-1)
- cdc-5L (Cell division cycle 5-like protein)
- tps-2 (Alpha,alpha-trehalose-phosphate synthase;Trehalose-6-phosphate phosphatase C-terminal domain-containing protein)
- F21D5.9 (C2H2-type domain-containing protein)
- elt-1 (GATA-type domain-containing protein;Transcription factor elt-1)
- lin-26 (Transcription factor lin-26)
- attf-4 (AT hook-containing protein attf-4)
- die-1 (C2H2-type domain-containing protein)
- nhr-171 (Nuclear receptor domain-containing protein)
- ama-1 (DNA-directed RNA polymerase II subunit RPB1)
- nfyb-1 (Nuclear transcription factor Y subunit nfyb-1)
- eor-1 (C2H2-type domain-containing protein;Zinc finger protein)
- lsy-27 (Zinc finger protein lsy-27)
- ceh-6 (Homeobox protein ceh-6)
- mab-5 (Homeobox protein mab-5)
- C25D7.10 (TPT domain-containing protein)
- rbm-26 (C3H1-type domain-containing protein;RRM domain-containing protein)
- cep-1 (Transcription factor cep-1)
- nhr-68 (NR LBD domain-containing protein;Nuclear hormone receptor family member nhr-68)
- gadr-1 (pseudo)
- pal-1 (Homeobox protein pal-1)
- R144.3 (C2H2-type domain-containing protein)
- rad-54.L2 (Helicase ARIP4;Helicase ATP-binding domain-containing protein)
- C50F7.5 (Basic proline-rich protein)
- nhr-49 (NR LBD domain-containing protein;Nuclear hormone receptor family member nhr-49)
- elt-6 (Transcription factor elt-6)
- tbx-8 (T-box transcription factor tbx-8)
- glp-1 (glp-1/Notch intracellular domain)
- alr-1 (Homeobox ARX homolog alr-1)

Identifier: WBls:0000572
Parent terms: is a occurrent; is a C. elegans life stage occurring during 2-fold embryo; part of 2-fold embryo Ce
